Set: kng1
Organism: Homo sapiens
Source: Harmonizome dataset GeneRIF Biological Term Annotations
Set type: biological term
Association: gene-biological term associations from literature-supported statements describing functions of genes
Measurement: association by literature curation
kininogen 1. This gene uses alternative splicing to generate two different proteins- high molecular weight kininogen (HMWK) and low molecular weight kininogen (LMWK). HMWK is essential for blood coagulation and assembly of the kallikrein-kinin system. Also, bradykinin, a peptide causing numerous physiological effects, is released from HMWK. Bradykinin also functions as an antimicrobial peptide with antibacterial and antifungal activity. In contrast to HMWK, LMWK is not involved in blood coagulation. Three transcript variants encoding different isoforms have been found for this gene.[provided by RefSeq, Nov 2014] (NCBI Entrez Gene Database, 3827)

Genes (3):
KNG1, EIF4A2, IGFBP6
